Organism: Mus musculus
Source: Mouse Genome Informatics, Mammalian Phenotype annotations of single-gene genotypes

Genes whose perturbation gives this phenotype (3):
- Asl (argininosuccinate lyase): Asl<tm1Brle>/Asl<tm1Brle> PMID:22081021
- Twist2 (twist basic helix-loop-helix transcription factor 2): Twist2<tm1(cre)Dor>/Twist2<tm1(cre)Dor> PMID:12553906
- Zmpste24 (zinc metallopeptidase, STE24): Zmpste24<tm1Otin>/Zmpste24<tm1Otin> PMID:11923874

Phenotype: epidermal atrophy
acquired diminution of the size of epidermal layer of the skin, associated with wasting as from death and reabsorption of cells, diminished cellular proliferation, decreased cellular volume, pressure, ischemia, malnutrition, reduced function or malfunction, or hormonal changes
Identifier: MP:0001221
Parent terms: is a abnormal epidermal layer morphology; is a skin atrophy
